Gene list: inorganic cation import across plasma membrane (GO:0098659)
Species: Caenorhabditis elegans
Database: WormEnrichr library Coexpression Predicted GO Biological Process 2018
Set type: genes predicted for the term from their co-expression with genes already linked to it

Genes (86):
- kin-1 (cAMP-dependent protein kinase catalytic subunit)
- lin-18 (Inactive tyrosine-protein kinase RYK)
- C14H10.3 (Pyridoxal-dependent decarboxylase domain-containing protein 1)
- jph-1 (Junctophilin-1)
- cpz-2 (cathepsin X)
- catp-7 (Cation-transporting ATPase)
- lfe-2 (Inositol-trisphosphate 3-kinase homolog)
- unc-58 (Potassium channel domain-containing protein;Uncoordinated protein 58)
- fut-8 (Alpha-(1,6)-fucosyltransferase)
- unc-13 (Phorbol ester/diacylglycerol-binding protein unc-13;Protein kinase C)
- F26E4.3 (putative peptidase C1-like protein F26E4.3)
- pah-1 (Phenylalanine-4-hydroxylase)
- pept-3 (Peptide transporter 3)
- rig-6 (Contactin rig-6)
- cka-2 (Choline kinase A2)
- pde-6 (Phosphodiesterase;putative 3',5'-cyclic phosphodiesterase pde-6)
- sulp-8 (STAS domain-containing protein)
- hif-1 (Hypoxia-inducible factor 1;PAS domain-containing protein)
- unc-82 (Protein kinase domain-containing protein)
- vha-20 (Renin receptor-like C-terminal transmembrane spanning segment domain-containing protein)
- unc-36 (Voltage-dependent calcium channel unc-36)
- lin-2 (Protein lin-2)
- nhl-1 (RING finger protein nhl-1;RING-type domain-containing protein)
- gcp-2.1 (Glutamate carboxypeptidase 2 homolog)
- nep-2 (Neprilysin-2)
- saeg-1 (Suppressor of activated egl-4 protein 1)
- acy-3 (adenylate cyclase)
- egl-19 (Voltage-dependent L-type calcium channel subunit alpha)
- bre-1 (GDP-mannose 4,6 dehydratase 1)
- tpa-1 (Protein kinase C-like 1)
- tax-6 (Serine/threonine-protein phosphatase 2B catalytic subunit)
- unc-9 (Innexin;Innexin unc-9)
- trak-1 (HAP1 N-terminal domain-containing protein)
- C26B9.5 (Serine protease K12H4.7)
- mec-1 (BPTI/Kunitz inhibitor domain-containing protein;CRE-MEC-1 protein;Papilin)
- R07E3.1 (Papain family cysteine protease;Pept_C1 domain-containing protein)
- cpna-5 (Copine family protein 5)
- kin-2 (cAMP-dependent protein kinase regulatory subunit)
- gbb-2 (Gamma-aminobutyric acid type B receptor subunit 2)
- kin-29 (Serine/threonine-protein kinase kin-29)
- exc-7 (RRM domain-containing protein)
- mrp-1 (ABC-type glutathione-S-conjugate transporter)
- pcp-1 (Putative serine protease pcp-1)
- abts-3 (Bicarbonate transporter-like transmembrane domain-containing protein)
- plc-1 (1-phosphatidylinositol 4,5-bisphosphate phosphodiesterase epsilon-1;Phosphoinositide phospholipase C)
- inx-16 (Innexin-16)
- mlk-1 (Mitogen-activated protein kinase kinase kinase mlk-1)
- ncr-1 (NPC intracellular cholesterol transporter 1 homolog 1)
- mca-2 (Calcium-transporting ATPase)
- unc-104 (Kinesin-like protein unc-104)
- egl-8 (1-phosphatidylinositol 4,5-bisphosphate phosphodiesterase;1-phosphatidylinositol 4,5-bisphosphate phosphodiesterase beta egl-8;Phosphoinositide phospholipase C)
- madd-4 (Protein madd-4)
- nkb-3 (Sodium/potassium-transporting ATPase subunit beta;putative sodium/potassium-transporting ATPase subunit beta-3)
- dlk-1 (Mitogen-activated protein kinase kinase kinase dlk-1)
- egl-15 (Myoblast growth factor receptor egl-15;receptor protein-tyrosine kinase)
- haf-4 (ABC-type antigen peptide transporter)
- lgc-39 (Ligand-Gated ion Channel)
- tom-1 (Lethal giant larvae homologue 2 domain-containing protein;V-SNARE coiled-coil homology domain-containing protein)
- exc-5 (DH domain-containing protein)
- gpa-17 (G Protein, Alpha subunit)
- mans-2 (Mannosyl-oligosaccharide 1,2-alpha-mannosidase mans-2)
- slo-2 (RCK N-terminal domain-containing protein)
- unc-49 (Gamma-aminobutyric acid receptor subunit beta;Neur_chan_memb domain-containing protein;Neurotransmitter-gated ion-channel ligand-binding domain-containing protein;Neurotransmitter-gated ion-channel transmembrane domain-containing protein;uncharacterized protein)
- sma-5 (Mitogen-activated protein kinase sma-5;Protein kinase domain-containing protein)
- unc-14 (RUN domain-containing protein)
- egl-44 (TEA domain-containing protein;Transcription enhancer factor-like protein egl-44)
- slo-1 (BK channel;Calcium-activated potassium channel slo-1)
- ace-2 (Carboxylic ester hydrolase)
- rbf-1 (Rabphilin-1)
- kcc-2 (K+/Cl-Cotransporter)
- unc-18 (Acetylcholine regulator unc-18)
- ceh-18 (Homeobox protein ceh-18;POU domain protein)
- mdl-1 (Mad-like protein 1)
- camt-1 (Calmodulin-binding transcription activator homolog 1)
- atgp-1 (Aamy domain-containing protein;alpha-glucosidase)
- pde-4 (Phosphodiesterase;putative 3',5'-cyclic-AMP phosphodiesterase pde-4)
- bar-1 (Beta-catenin/armadillo-related protein 1)
- F21D12.3 (Amino acid transporter transmembrane domain-containing protein)
- unc-43 (Calcium/calmodulin-dependent protein kinase II association-domain domain-containing protein;Calcium/calmodulin-dependent protein kinase type II)
- npr-28 (G-protein coupled receptors family 1 profile domain-containing protein)
- smp-2 (Sema domain-containing protein)
- unc-53 (Adapter protein unc-53;Calponin-homology (CH) domain-containing protein)
- jun-1 (BZIP domain-containing protein;Transcription factor jun-1)
- soc-2 (Leucine-rich repeat protein soc-2)
- fbl-1 (Fibulin-1)
- ZC190.4 (SAM domain-containing protein)
